Set: Rheaume Et al.Nat Commun.37 Retina Mouse
Species: Mus musculus
Database: Enrichr library CellMarker 2024
Set type: marker genes of a cell type
Resource: http://bio-bigdata.hrbmu.edu.cn/CellMarker/

Genes (16):
Creb5 Etnppl Frmpd3 Gpc3 Gpr6 Hrk Mdfic2 Mst1r Onecut3 Shisa6 Slc4a4 Sntn Snx7 Spata13 Stra6 Tagln2
